Organism: Homo sapiens
Source: miEAA, miRTarBase mature

microRNAs (1):
- hsa-miR-335-5p

microRNA set: PPP1R3C
